GO term: protein deubiquitination
Species: Schizosaccharomyces pombe
Database: Gene Ontology annotations
Description: The removal of one or more ubiquitin groups from a protein.
Identifier: GO:0016579
Synonyms: deubiquitination; protein deubiquitinylation; protein deubiquitylation
Parent terms: is a protein modification by small protein removal
Child terms with annotated genes: protein K63-linked deubiquitination (1)
Aspect: biological process
Evidence codes: IEA electronic annotation

Genes annotated directly: involved in, IEA (17):
- sst2 (AMSH-like ubiquitin-specific protease)
- ubp1 (ubiquitin hydrolase Ubp1)
- ubp10 (ubiquitin C-terminal hydrolase Ubp10)
- ubp11 (ubiquitin hydrolase Ubp11)
- ubp12 (CSN-associated deubiquitinating enzyme Ubp12)
- ubp14 (ubiquitin hydrolase Ubp14)
- ubp15 (ubiquitin hydrolase Ubp15)
- ubp16 (ubiquitin hydrolase Ubp16)
- ubp2 (ubiquitin hydrolase Ubp2)
- ubp3 (ubiquitin hydrolase Ubp3)
- ubp4 (ubiquitin hydrolase Ubp4)
- ubp5 (ubiquitin hydrolase Ubp5)
- ubp6 (ubiquitin hydrolase Ubp6)
- ubp7 (ubiquitin hydrolase Ubp7)
- ubp8 (SAGA complex ubiquitin Ubp8)
- ubp9 (ubiquitin hydrolase Ubp9)
- uch2 (ubiquitin hydrolase Uch2)
